aspartic
Homo sapiens, Harmonizome dataset GeneRIF Biological Term Annotations

Set type: biological term
Association: gene-biological term associations from literature-supported statements describing functions of genes
Measurement: association by literature curation

Genes (46):
- SSTR2 (somatostatin receptor 2)
- UCK2 (uridine-cytidine kinase 2)
- MPO (myeloperoxidase)
- FLT1 (fms related receptor tyrosine kinase 1)
- HLA-DPB1 (major histocompatibility complex, class II, DP beta 1)
- NOS3 (nitric oxide synthase 3)
- ATP2B4 (ATPase plasma membrane Ca2+ transporting 4)
- SERPINE1 (serpin family E member 1)
- TEK (TEK receptor tyrosine kinase)
- GJA3 (gap junction protein alpha 3)
- SERPIND1 (serpin family D member 1)
- FCGR1A (Fc gamma receptor Ia)
- FLT3 (fms related receptor tyrosine kinase 3)
- HLA-DQB1 (major histocompatibility complex, class II, DQ beta 1)
- TRDMT1 (tRNA aspartic acid methyltransferase 1)
- SLC25A4 (solute carrier family 25 member 4)
- HFE (homeostatic iron regulator)
- ASPN (asporin)
- SLC20A2 (solute carrier family 20 member 2)
- KIT (KIT proto-oncogene, receptor tyrosine kinase)
- HM13 (histocompatibility minor 13)
- INSIG2 (insulin induced gene 2)
- FBN1 (fibrillin 1)
- AOC1 (amine oxidase copper containing 1)
- AK1 (adenylate kinase 1)
- TGFBI (transforming growth factor beta induced)
- SMO (smoothened, frizzled class receptor)
- COMP (cartilage oligomeric matrix protein)
- ADCYAP1 (adenylate cyclase activating polypeptide 1)
- APOBEC3G (apolipoprotein B mRNA editing enzyme catalytic subunit 3G)
- LGMN (legumain)
- CPT1B (carnitine palmitoyltransferase 1B)
- SGMS1 (sphingomyelin synthase 1)
- GLRA1 (glycine receptor alpha 1)
- NLRP3 (NLR family pyrin domain containing 3)
- SGMS2 (sphingomyelin synthase 2)
- S100P (S100 calcium binding protein P)
- PSG1 (pregnancy specific beta-1-glycoprotein 1)
- ELF3 (E74 like ETS transcription factor 3)
- TTR (transthyretin)
- INSIG1 (insulin induced gene 1)
- BACE2 (beta-secretase 2)
- SLC10A2 (solute carrier family 10 member 2)
- ASPRV1 (aspartic peptidase retroviral like 1)
- PIP5K1C (phosphatidylinositol-4-phosphate 5-kinase type 1 gamma)
- CTSD (cathepsin D)
